GO term: nematode pharynx development
Species: Caenorhabditis elegans
Database: Gene Ontology annotations
Description: The process whose specific outcome is the progression of nematode pharynx over time, from its formation to the mature structure.
Identifier: GO:0160094
Parent terms: is a pharynx development
Child terms with annotated genes: nematode pharyngeal muscle development (9)
Aspect: biological process
Evidence codes: IEA electronic annotation; IGI genetic interaction; IMP mutant phenotype

Genes annotated directly (39):
- abu-14 (Activated in Blocked Unfolded protein response): involved in, IMP PMID:25361578
- abu-15 (Activated in Blocked Unfolded protein response): involved in, IGI with abu-6, abu-7, abu-15 PMID:25361578
- abu-6 (Activated in Blocked Unfolded protein response): involved in, IGI with abu-7, abu-8, abu-15 PMID:25361578
- abu-7 (Activated in Blocked Unfolded protein response): involved in, IGI with abu-6, abu-7, abu-8 PMID:25361578
- abu-8 (Activated in Blocked Unfolded protein response): involved in, IGI with abu-6, abu-8, abu-15 PMID:25361578
- aph-1 (Gamma-secretase subunit aph-1): involved in, IMP PMID:11792846
- aph-2 (Nicastrin): involved in, IMP PMID:10804188
- apy-1 (Apyrase apy-1): involved in, IMP PMID:18216284
- ceh-51 (Homeobox protein ceh-51): involved in, IMP PMID:19605496
- hil-1 (Histone H1.X): involved in, IMP PMID:12082149
- hlh-6 (Helix-loop-helix protein 6): involved in, IMP PMID:18927627
- hmg-3 (FACT complex subunit ssrp1-B): involved in, IGI with hmg-4 PMID:30336114; IMP PMID:30336114; IEA
- hmg-4 (FACT complex subunit SSRP1-A): involved in, IGI with hmg-3 PMID:30336114; IMP PMID:30336114; IEA
- lam-1 (Laminin subunit beta-1): involved in, IMP PMID:22535412
- let-502 (Rho-associated protein kinase let-502): involved in, IMP PMID:21868609
- lim-7 (LIM/homeobox protein lim-7): involved in, IMP PMID:19116151
- med-1 (GATA-type domain-containing protein): involved in, IGI with med-2 PMID:19605496
- med-2 (GATA-type domain-containing protein): involved in, IGI with med-1 PMID:19605496
- nas-5 (Zinc metalloproteinase nas-5): involved in, IGI with nas-6 PMID:20109220
- nas-6 (Metalloendopeptidase;Zinc metalloproteinase nas-6): involved in, IMP PMID:20109220
- nas-7 (Zinc metalloproteinase nas-7): involved in, IGI with nas-6 PMID:20109220
- pen-2 (Gamma-secretase subunit pen-2): involved in, IMP PMID:12110170
- pha-4 (Defective pharyngeal development protein 4): involved in, IGI with pha-1 PMID:7607089; IMP PMID:7607089
- pyr-1 (Glutamine-dependent carbamoyl-phosphate synthase): involved in, IMP PMID:16828468; IMP PMID:21868609
- rib-1 (Exostosin-1 homolog): involved in, IMP PMID:16828468
- rib-2 (Exostosin-like-3 homolog): involved in, IMP PMID:16828468
- sma-1 (Spectrin beta chain): involved in, IMP PMID:21868609
- sma-2 (Dwarfin sma-2;MH2 domain-containing protein): involved in, IMP PMID:21868609
- sma-3 (Dwarfin sma-3): involved in, IMP PMID:21868609
- spt-16 (FACT complex subunit spt-16): involved in, IMP PMID:30336114
- sqv-1 (UDP-glucuronate decarboxylase): involved in, IMP PMID:16828468
- sqv-8 (Galactosylgalactosylxylosylprotein 3-beta-glucuronosyltransferase sqv-8): involved in, IMP PMID:16828468
- src-2 (Tyrosine protein-kinase src-2): involved in, IMP PMID:12527374
- tbx-35 (T-box transcription factor tbx-35): involved in, IMP PMID:19605496
- tbx-37 (T-box protein 37): involved in, IGI with tbx-38 PMID:15056620
- tbx-38 (T-box protein 38): involved in, IGI with tbx-37 PMID:15056620
- ten-1 (EGF-like domain-containing protein;Teneurin-1;Tox-GHH domain-containing protein): involved in, IMP PMID:18632986; IMP PMID:20497576
- tnt-4 (Troponin T, skeletal muscle): involved in, IMP PMID:21868609
- unc-52 (Basement membrane proteoglycan;Basement membrane-specific heparan sulfate proteoglycan core protein;Ig-like domain-containing protein): involved in, IMP PMID:21868609

Complexes and other annotated entities (2):
- FACT complex hmg-3 variant: involved in, IMP PMID:30336114
- FACT complex hmg-4 variant: involved in, IMP PMID:30336114

Further genes annotated to more specific terms (7):
- glp-1 (glp-1/Notch intracellular domain)
- eff-1 (Protein kinase domain-containing protein)
- ceh-22 (Homeobox domain-containing protein;Homeobox protein ceh-22)
- pop-1 (Protein pop-1)
- ubc-9 (SUMO-conjugating enzyme UBC9)
- tbx-2 (T-box protein 2)
- pha-2 (Homeobox protein HEX homolog pha-2)
